GO0033267 axon part
Homo sapiens, miEAA, miRWalk GO mature

microRNAs (37):
- hsa-miR-30a-5p
- hsa-miR-218-5p
- hsa-miR-320a-3p
- hsa-let-7b-5p
- hsa-miR-30a-3p
- hsa-miR-424-5p
- hsa-miR-30c-5p
- hsa-miR-93-3p
- hsa-miR-149-5p
- hsa-miR-497-5p
- hsa-miR-26a-5p
- hsa-miR-124-3p
- hsa-miR-30e-3p
- hsa-miR-101-3p
- hsa-miR-484
- hsa-miR-615-3p
- hsa-miR-20a-5p
- hsa-miR-335-5p
- hsa-miR-17-5p
- hsa-let-7e-5p
- hsa-miR-181a-5p
- hsa-miR-100-5p
- hsa-miR-122-5p
- hsa-miR-215-5p
- hsa-miR-16-5p
- hsa-miR-128-3p
- hsa-miR-34a-5p
- hsa-miR-877-3p
- hsa-miR-92b-3p
- hsa-miR-375-3p
- hsa-miR-103a-3p
- hsa-miR-221-3p
- hsa-miR-32-5p
- hsa-miR-18a-5p
- hsa-miR-186-5p
- hsa-miR-26b-5p
- hsa-miR-192-5p
